Entorhinal area, lateral part
Mus musculus (genes given as human orthologs), Harmonizome dataset Allen Brain Atlas Adult Mouse Brain Tissue Gene Expression Profiles

Set type: tissue
Association: gene-tissue associations by differential expression of gene across tissues
Measurement: gene expression by in situ hybridization

High expression (1051):
URI1, NUDT14, NPM2, ANKEF1, UIMC1, PRPF39, TBCCD1, TMEM247, VPS26A, ANKRD26, HSH2D, MAPK14, CD40, PIM2, SKIC8, ECD, MAPK7, MSC, CNPY3, HNRNPUL2, CPPED1, TFDP1, CBY3, GORASP1, GPR61,
MACO1, MTA1, PGAM5, LUZP2, ASGR1, STARD7, ROS1, CNRIP1, ZNF236, SLC4A10, DDX51, AKIRIN1, EFL1, USP13, LIMA1, CDCA2, LLGL2, DR1, CCDC148, PURB, DDX54, MDFIC, MSTN, STX11, RTN1,
MOB1A, C8orf34, UTP14A, AFDN, MMADHC, RCVRN, PARD3B, MAF1, PIK3AP1, C1orf116, SENP8, MYCT1, FKRP, STRA8, OCRL, CDH2, TRARG1, NPPC, NDEL1, DPM2, A1CF, GLOD4, SP7, PTGES3L, WASHC3,
DDHD2, UBE2Q1, ATP5F1D, BNIP1, UBIAD1, KRI1, OSGIN2, CTDP1, USP7, CD40LG, BIRC7, TOGARAM2, BMAL2, LACC1, COBLL1, ERICH3, SAMD4B, SLC17A4, SRP14, PPP1R15B, LRFN4, CCDC39, TAF9, UBN1, DDX42,
FTSJ3, NOTUM, MRPL57, SUGCT, PODNL1, RNFT2, TRPM8, APEX1, RSPO2, FCMR, CTSG, PCLAF, MYO9B, ARFIP2, GIMAP4, MINDY2, FOXN2, FAM124A, PXDN, JAG2, SBDS, LETM2, DDX10, CAPN15, ZC3H12A,
AMZ2, RADX, SLC52A2, APBB1IP, CHRD, SERPINI1, PDE11A, JAZF1, SLC9A4, GMIP, SIGLEC10, BCDIN3D, TNNT3, TVP23B, TRIM56, CASP3, GMPR2, PTPRG, CNEP1R1, GPKOW, ADAM7, GTF3C1, CTPS2, LYSMD4, IFT38,
EPHA3, DSC1, PRLHR, CEP95, LCLAT1, GSTM2, PTEN, MINDY4, LACTB, MPV17, KCTD14, RXFP1, ZBTB10, DHDH, ATG12, CCN3, MAP2K4, UBL4B, TBL1X, ARFGAP3, GSTK1, TRIM38, SRARP, LRRC2, DNASE2B,
RNF25, HSPA1L, BEND7, PODN, PXMP2, ZNF319, POC1A, TRPC5, BNIP3L, HIC1, MAP3K12, ZNF281, BOP1, KIF2B, IRF2BP1, WARS2, LRRIQ1, POU2AF3, PRR23A, ZNF648, LYAR, TUBA1B, RNF10, CDK5RAP3, CAMK1,
EEIG1, C6orf141, TIMM8B, RPL3L, KRT82, TUSC1, PCK2, IL27, NR4A2, PRDM10, PTCRA, PHF10, PSMD3, FANCG, PRPF6, TRPS1, TOPORS, FHIP1B, FAM149B1, ELP6, ZC3H11A, MAPK8, NCKAP1, RBFOX2, METRNL,
MUCL3, ARID4B, KPNB1, HOXC13, FH, SERPINB4, MYL6, PSPH, KLHL42, MED24, LRWD1, SLC3A2, ZNF280B, RIOX2, ANXA7, KIF27, ZSWIM8, NEIL3, ZHX3, TBC1D19, SLC34A2, ENTREP2, KLHDC2, PHYHIPL, RNF181,
PDE4A, MTFP1, SLC27A5, ATP6V0D2, RBCK1, TBX20, RHBDF1, TMEM38A, OGA, CXXC4, SNX5, KIF2A, XKR5, SPRED3, TTLL1, TSPAN13, LHFPL1, DCBLD2, AASDH, ADGRA1, CNBD2, CD300LB, PRSS38, ASTL, ORC4,
IFT22, FOXF2, SEC16A, ZC3H18, FSD2, BBIP1, PDZD11, BTAF1, TEX38, ARHGEF28, DPCD, EHHADH, ZMAT2, AFG3L2, PKN1, USP1, DNAAF6, ARF1, GABPB2, MCEMP1, FETUB, KDELR1, CENPB, TM9SF3, PRKAA2,
MEA1, C5, HM13, MAN1B1, SOX6, GOLM2, MRPS33, BAG5, ACTR1B, CD44, SNX10, ATP10A, CREB3, TMEM121B, HORMAD2, PRSS22, RXRB, PTPN23, PTRH2, CLDN9, FKBP14, OSBP, BCL2L11, CIT, ROM1,
ODAPH, MAP10, USP30, ANKS3, VSIG8, BRI3, STAMBP, ERCC4, CCDC191, RPS19BP1, YPEL1, MDC1, TMEM170A, ARB2A, AVPR2, DUSP4, ENSA, CCDC73, TXNDC15, RAB43, MMRN2, LAMTOR1, ITIH1, EPHA5, PLPBP,
ZNF879, HOOK2, ACP3, ATP13A3, FEM1A, COL7A1, TMEM245, CD207, LYPLA2, DNAH5, CYP8B1, GARIN1B, HAUS2, ZBTB40, APH1A, ENTR1, TCEAL6, MALSU1, VIPR1, NOL10, ZNF446, DSC3, STK40, FBXO45, LIG4,
GATB, ANAPC7, EPS8L3, YIPF3, FBXL6, C16orf96, CBX3, HERC4, OTOA, MICU2, IL13, CFAP53, SSH1, LNX2, OTUB2, CTRB2, SLC10A7, SCN2A, NEDD8, PARP3, KANSL1L, DIMT1, CCDC169, KIF15, PCIF1,
ECI1, CLINT1, XPOT, WWTR1, DHX36, FSTL3, PTX3, MSL2, R3HCC1L, ARSA, SMARCA2, USP10, FIMP1, LRRN4, GNA12, SPTY2D1, CREB3L4, SLC39A1, INIP, SREBF2, GPR21, SSB, DDOST, NIBAN1, FERD3L,
LHX2, ZNF428, DCAF5, TPI1, MYH3, PRRC2B, LILRB3, FKBP2, ANKRD46, DCAF12, CYP4A22, RAC1, SLC30A4, IFT56, MLEC, SLC6A17, RGS3, CEP152, DZIP3, HEXA, SPSB3, PTH2R, CSTF3, DZIP1L, EMC2,
TOX4, GOPC, ZNF512B, PCNX4, C1orf115, SLC8A1, CYRIB, MMP3, WDR18, MRPL55, CHMP1A, TARM1, MEN1, CENPC, COA5, OLA1, LMBRD2, PCDHB14, BRPF3, FLVCR1, PEX11A, FBF1, RCBTB1, TGFBRAP1, SMO,
THRA, ZBTB26, SUCNR1, SFXN3, CYB561, ZNF697, RBPJL, CHEK1, CENPH, RBFA, MED20, SPMIP8, ZFP92, MAN2B1, KCNN4, ACVR2A, GRPR, ZNF771, CFAP52, BHLHE23, WDR13, NOAZFP, BARX2, G3BP2, CCDC174,
SI, RSRC1, ITPRID1, PDK1, SLC35D3, C1QTNF9B, WARS1, ECSCR, PSMB5, CALHM4, STOM, IHH, RARG, IRGC, NOP56, HIF1A, PGM2L1, PURG, EFR3A, AGER, CABIN1, GID8, NTSR1, IRX6, IQCC,
L3MBTL3, RASAL1, GALNT2, TICAM2, VAMP4, WNT9A, XAB2, FFAR2, AOC3, ATG10, KRT79, BCL9, YJU2, AIPL1, NUB1, MAMSTR, EPG5, EMC4, PADI6, SLC51B, DOHH, COX6B2, PYGO2, GNPTAB, SEC14L2,
SPOUT1, SEC22A, PIH1D1, LDAF1, PALM2AKAP2, SMIM24, HHIPL2, RIPOR2, UBR7, LOC100130301, RSPH6A, MTR, SLC35G6, SPATA2L, RASEF, TBC1D7, CPT1C, FMO4, TBX3, TSC22D2, USP27X, ENDOV, EXOSC6, RAPGEF4, IL2RG,
CAV2, HSD3B1, CRIM1, TTYH3, CDC25B, DIO3, XKR7, NFATC4, SCN4A, TAMM41, CDH20, CHURC1, MEP1B, LRRC32, NOX3, GLIS1, LOC101928220, RARS2, SOCS2, SLC30A1, ATP5MF-PTCD1, KPNA6, EIF3G, SLC9A2, HOXD8,
WRAP53, CRACR2B, RAB4B, DCN, HSPB6, CLHC1, CABLES1, MPL, API5, USP15, TLE4, ZC3H14, IP6K3, FAM120A, PRICKLE3, HOXA7, C1orf210, HIPK4, SMARCE1, ANKRA2, UTP18, NTRK3, RSF1, TBL1XR1, SRBD1,
ZC3H4, CKAP2, KCNG1, JMJD4, SH3GL2, COPZ2, CCT2, PRKCE, HOXC11, MYOG, BIN3, HTRA4, EXD2, CCDC182, ETS1, ADGRG2, OGFOD1, CSNK1D, CMKLR1, LTF, ARHGEF5, RHOJ, SMAGP, ALDOA, SOX12,
MZB1, UBE2D3, AMBRA1, TERT, PRNP, PPAN, HSPBP1, OFD1, NUCKS1, FUCA2, ADCY8, FNDC4, PFKFB4, BMP3, SOBP, FOXN4, ZNF282, MPP2, RBM39, ERP27, XKR4, ATP5IF1, ARTN, FBRS, ALG3,
UCHL5, TAF7L, YKT6, FGR, ANKZF1, LIPN, ARSB, MXD4, ENOPH1, WWC2, DARS2, SLC34A3, CLDN6, MED10, SRMS, HK1, PPP4R3B, EFCAB6, C12orf42, MARCHF4, SH3BP1, TSPAN32, NUAK1, TIMM44, DSTN,
RP9, PTP4A1, YME1L1, DBT, PYGO1, CHEK2, WDSUB1, IL2RB, PCCB, FERRY3, XPO7, ASTN1, SKIC3, TMEM44, TFDP2, FBXO41, CTSA, SCEL, PNLIPRP1, PRELID2, SH3BP4, CPSF4, DHRS4, TECPR2, TBC1D12,
DCAF12L2, HTR4, ARL11, PDE6D, DSTYK, CALML5, SRPX, ST3GAL5, BKGD, MYH11, SLC27A3, SIGLEC9, CLRN3, CNIH4, PIBF1, RNF217, GZF1, ROCK1, C1orf74, ZNF502, TMEM144, COL23A1, RNF130, HACD1, DNTTIP2,
NYAP1, USP53, GNB1, MRPL40, GPD2, ROGDI, ALG10, KIF20A, DENND4A, TMEM177, FAT1, PSMD2, MFSD2B, EFHB, FGF2, SERPINA7, CCN2, ERF, AK9, PTPRK, DIS3L2, SYP, FAM76A, DRC4, AUNIP,
CAVIN2, POLD4, AQR, OAZ3, SSTR1, GRM2, LRRC66, DNAJB12, BTBD9, PLXND1, TCTN3, NMUR2, MPG, EBNA1BP2, TTC21B, DNAJC28, CCDC59, SIX1, SYN2, TWIST2, PTGIS, ELK1, ATAD1, RCOR1, CNTNAP3,
CD19, SLC26A8, HOXB3, ABTB1, FGD2, GHDC, ENDOU, CYBA, DHX32, TFPT, ENY2, PCNX1, RRAS, GCC2, C4orf33, SLC44A3, C17orf58, DSN1, RGS7BP, NTF3, CELF4, RIBC2, LCN12, TRPV6, ASF1B,
CBLN4, GJB2, SLC19A3, SNX12, ACOX1, TMEM154, TEX26, USH1C, MYO3B, ZNF366, FBXL21P, SYS1, SPINK5, CSE1L, C1QTNF4, ABCA8, UGT1A3, GPBAR1, IFT172, TSPYL5, SPRY4, FBXO22, GPI, B3GAT1, KIF21B,
ZNF583, PPM1J, RAB10, ANKRD42, ATG4C, PRX, CCDC22, PLPP6, ZNF212, TFAM, TNRC6C, TNXB, GRIK3, PSMA5, ADCK2, AP3M2, STUB1, CCL5, SERTM1, GIMAP8, FNDC10, RAB28, PRKCZ, PPP1R12A, UCHL1,
GNPNAT1, NSMCE4A, RTL4, ELAVL1, EGR2, CALN1, BRD9, FBXL18, ATP2B4, DGLUCY, LZTS1, DYNLL1, ADORA1, ARV1, NME4, IL16, PLXDC2, GARIN5A, DOK2, ZC3H7B, CD4, ING2, DYM, PPP2CA, CDC50A,
LMNB2, TEX10, QRFPR, DOCK3, MED17, ATP5MK, POLA2, AK5, NPAS2, S100A9, SLC25A36, TMEM138, SLC25A14, ZNF790, ADGRB1, AADAC, SVOPL, RPL22, PACS1, ZNF717, TMEM217, B3GALT4, TIPE3, SKIC2, YPEL3,
DRP2, TUB, H1-0, FAM167B, GPR174, FAM53C, PARM1, COX16, PLIN2, ACOT1, CLEC11A, TWSG1, DNAJA1, TTC5, SLC35A1, OSBPL10, MTCL3, ZBTB35, GINS3, TMEM131, PLCH1, SCYL3, CAMKK1, TPR, SORBS1,
PCDHGA11, R3HDM4, ZNF449, NAA15, TNNI3, G6PC2, TMA7, MTBP, TCEAL5, CYP1A1, P3H1, TOPBP1, ARHGEF9, SLC2A4, PLAAT5, UEVLD, ZNF277, BACH2, TUT1, PPP6C, RPS7, LRRC52, TCOF1, HEXIM2, RAB19,
PRADC1, L3MBTL1, ADNP2, GAPDHS, ZBTB46, CGGBP1, ZNF397, EDAR, MED16, TOB1, CORO1A, ABR, GABRA5, SPIN1, GDF5, NCALD, TMC6, EXPH5, NAGA, CABCOCO1, NDUFA7, CLK2, ALAS1, HINT2, NOL11,
TP53I11, SLC26A2, LINGO1, C19orf67, PGCKA1, MAPK3, GAB3, CNGA2, PER2, CNNM4, PDCD10, CAND1, NKAP, DMC1, NLGN2, AZGP1, SHMT1, ASCC1, SRM, PRELID3B, NCOA2, ST8SIA6, KRT23, JPH4, ZFP82,
MCU, MRPL43, HSD3B2, TIMM21, OTUD7B, INPP5D, WDR1, SERINC1, DIP2C, RRP7A, C11orf58, VCP, TGFB3, SLC25A22, VRK1, LGI1, BCAS2, PGM5, MMS19, CLIC5, CIMAP1D, INHBE, ATAD2B, SSU72, DMXL2,
CACNG1

Low expression (545):
PHB2 RHOBTB3 RPS26 CRAMP1 CLEC10A EZR MIDEAS ENPEP DDX19B LCOR HOXB4 H2BC4 MOGS VAT1 TOMM20 GTF2F2 NCOA7 HELB TRNT1 NPAS4 NEFL RASSF8 HTT TRIM63 SLAIN1
CCNDBP1 GNG3 ZMYM5 FCHSD1 MBNL2 GALE DLAT LIMS2 MAP6D1 HADHA NINJ2 CDKN3 SRD5A2 SERINC5 BICRA CLIC4 CDO1 ADD1 LZIC UCK2 PLP2 RECQL5 EIF4G1 MRPS15 SUFU
RGS7 FOXD4 NOL12 TNS2 PON3 RBL2 PPP2R5B ABHD4 LINGO4 COL15A1 PHACTR3 HAPLN2 MNS1 COA8 MRPL20 STON2 RPE65 DHRS13 UPK3B CD82 FBXO3 CELSR3 MKRN2OS MPST VMP1
ATRAID CPSF1 CSDC2 DHDDS GPR15 BANF1 MCMDC2 C14orf119 NOG METAP1D UBE2Z KLF15 C11orf65 ANXA1 OR13G1 BBC3 OR1L6 RARS1 CAB39 DDX52 MBTD1 YPEL2 PTAR1 ESD MTRES1
AP4S1 PLIN4 WASF1 GSX1 IL40 NT5C3A SCRN2 THEM5 ARL2BP TIFAB FLT1 RTL8C AUH BCAS3 ORMDL1 HOXB2 LIN7C PCBD1 AHR GOLGB1 PPP1R9A ATP1B3 SLC25A13 LIF IMPDH1
NUDT4 CD248 KLC1 MSANTD3 SCG2 RAP2C MARCHF8 TNFSF18 DDR1 KMT5A CENPF RPN2 LSAMP MRPL51 CEACAM19 RTL3 SLC39A13 NAA25 ITGB1 DCLRE1B PPP4R1 PNMA3 GLTP KRTDAP PKNOX1
GSTZ1 MSI1 RAD9A SNRPA1 EXOC3L2 ASPDH DENND2B FAM209B GLP1R ITIH5 ARL9 SFR1 FXYD4 SLC5A9 DNMT3B EGR4 TMEM243 TRIM50 OR1B1 FABP4 CHD4 PIK3CA EXOSC5 ARRDC5 RASL11A
PSTPIP2 CCL11 RAB21 TXNDC9 SNRPN GPAT3 MDGA1 RBM48 GSTP1 ALDH1A2 SPTSSA GPR37L1 HADH SSRP1 FHIP2A MYO10 ARHGAP35 PRDX5 TRPC4AP ACADM CYB5D1 FRYL ZNF507 VWF OASL
H2AZ1 SMIM14 ZNF687 ITGB5 LRRC20 NCOA4 H3C8 MARCHF3 PLD5 OR6F1 TSEN15 IGDCC3 TMCO1 KIZ SLC9A8 HADHB CEP20 ZSCAN12 KLHL32 SNX14 CORO1C TMEM248 KLF7 LINGO3 TRPM7
SIGLEC8 SLC27A4 OR6S1 AVPI1 FAM169A ATP6V1D DYNLT2B ZNF579 NDE1 CCDC185 ARHGAP36 HABP4 EOGT PLA2G2E UTF1 ACYP2 ITK DOCK8 KANK1 MROH7 RAB13 CYCS PLSCR3 MYO1D HDAC8
ZNF775 TNFSF14 ALDH1L1 CD93 ATP6V1E1 SDHA AMTN SMARCD3 RAB5A ISL1 WDFY4 OR2AG1 OR51T1 TROAP SALL4 SPATA3 TMEM41B UBE2J1 ATP23 VPS26B TIMM29 CRYZL1 RPS11 PSEN1 ANKRD23
AHNAK NDUFS3 TMEM234 RAB31 SH3D19 HDAC5 PRC1 SLC26A3 TMEM39A OR4E2 TSR2 BCL2 SLC25A12 TRIAP1 RPL19 RND2 CAPZB UCK1 E2F6 PHEX AP2A1 ITM2A CSRP2 REG1B PPP2R1B
NSDHL ABCA2 FGF8 GPX1 GJB1 RRM2B STX12 IDH2 PPP6R2 DNAL4 UFC1 APOLD1 NFAT5 AWAT2 DNAJC5B SCAMP1 TTC16 PTGFR SMG9 DPP6 CACNA1C PKN2 DYNLT1 SNRPD2 CDH5
FBXO28 WBP1 SVIL UPK3BL1 FIGN TMEM184B ANGEL2 NFYC CFH AHCY RPL7 ATG2B BPNT2 FOXJ1 ODF4 FBXO24 ADGB EPN3 ATPSCKMT ZNF276 RAB8A SPAG7 RPL14 ZNF827 IMPG2
FKBP9 CEP162 OAS1 MYH4 GLB1L PTTG1IP NR1H2 NUP58 TCIRG1 SLC15A5 UCKL1 SGO2 OGFOD3 ADAMTS10 ZIC3 GMNN ZFHX3 KCNE3 SORBS3 ADAM20 ING1 NOP10 TBX2 GNB3 ADGRF4
SNRNP35 TMX3 MUM1 UBXN7 NOVA1 NSUN2 DCSTAMP HOXA5 C5orf46 ZHX1 DNAJC11 FGFR3 PTX4 BUB1B LTBP3 RMP64 OLIG1 ARL3 PKD1L2 CTRL UPF1 IL36B INTS1 RAB4A TTC39A
ZNF251 ANTKMT FAM3B TTC27 BRD10 ARID1A MARK4 SLC9A5 FBXO34 ZNF2 LRRN2 BRMS1L UBL5 CYP2J2 CHRNE CZIB FEZ1 CERS4 DRAXIN PLCD4 FASTKD3 PIR LDB1 PIK3CG KLF2
POP7 OR10C1 P3H4 NUP160 ITIH2 ITGAD SPIC LONP2 TNFAIP6 TRIM31 SLC35B3 RPL5 VWCE MST1 UNK ID1 EVA1A PRPSAP2 MTUS2 SNORC TXLNG ITGA2 SLC22A3 FSIP2 PSMG2
LAMP2 LPIN1 SMARCAL1 GGA2 JAK3 ACBD3 SBNO2 ATP5PB KLK6 SCNM1 KRT26 KBTBD3 DDX17 PIK3C2B MYL12B TULP3 DERL3 TARS2 VIM RSPO1 GBE1 NRIP2 MAB21L4 ATP1B1 ARHGEF1
PIGS TRIM14 PAX2 METTL16 RNF216 CSRP1 SCRT2 SLC7A10 ANAPC4 TARBP2 PLEKHA8 PRDM11 RNF113A IL4I1 TTPA COL1A1 RNF8 OR1I1 C1orf216 DTD1 FRS3 GBP2 NPEPL1 DDC ZNF605
VPS53 PLEKHG6 MAP3K10 ZFHX4 CALCRL COPA PDGFRB UBXN10 MEI4 PIP4P2 MYD88 KIF17 S100A3 OSER1 PSMB6 SYMPK PLOD1 ADGRF5 C8B GEM COL12A1 KCTD15 ATP1A4 EPRS1 OSBPL9
TMBIM1 SNED1 ZC3H6 ASB1 PSAT1 LPCAT2 ABCC10 SPATA20 CHD7 BCAN OR52H1 ADAMTSL5 PCYOX1 RMI1 CMPK2 KREMEN1 PDYN MEST MRPL4 SPATA33
